# nephronophthisis 1

Organism: Rattus norvegicus
Source: Alliance of Genome Resources disease annotations
Evidence codes: IEA electronic annotation

A nephronophthisis that has material basis in homozygous or compound heterozygous mutation in or deletion of the NPHP1 gene on chromosome 2q13.

Associated genes (1):
- Nphp1 (nephrocystin 1): implicated via orthology, IEA based on NPHP1 (Hsa), Nphp1 (Mmu)

Identifier: DOID:0111112
Synonyms: juvenile nephronophthisis; juvenile nephronophthisis 1; Nephronophthisis, Familial Juvenile; NPH1; NPHP1; type 1 nephronophthisis
Parent terms: is a nephronophthisis
